# resistance to chemicals: decreased (cyclosporin A)

Organism: Candida albicans SC5314
Source: Candida Genome Database phenotype annotations

Genes whose perturbation gives this phenotype (1):
- ERG6 (sterol 24-C-methyltransferase): null, homozygous diploid, classical genetics, also displays hypersensitivity to FK506 PMID:11847103

Parent terms: is a resistance to chemicals: decreased
